CETP (Homo sapiens): relations recorded in curated interaction databases

CETP interacts with APOA1 (HPRD) [PMID 9305883]; ARPC3 (IntAct/HPRD) [PMID 16169070]; EWSR1 (IntAct/BioGRID/HPRD) [PMID 16189514]; LPL (HPRD) [PMID 9374130]; PRKACG (IntAct/BioGRID) [PMID 21988832]; TP53 (IntAct/BioGRID) [PMID 27229929].